Organism: Homo sapiens
Source: ChEA3 tissue library, retina
Content: genes co-expressed with the factor in samples of this tissue

Co-expressed genes (300):
KANSL1L, MTHFD2L, PLEKHA1, RIPOR2, GPALPP1, DDHD1, PPIP5K2, N4BP2L2, MED28, ZNF789, SCYL3, TRMT10B, LRCH3, ZNF605, ZNF891, CEP162, ZBTB37, POLR1HASP, SHPRH, RP11-1023L17.1, ZNF660, S100PBP, NAIP, ZNF37BP, SYT16,
TBCK, ANGEL2, CNOT2, ST8SIA4, PBX1, USP6NL, ART3, KIN, TUT4, NKTR, AKAP19, GTF2IRD2, MRPS31P5, CEP97, MED17, CBR4, USP15, PAPOLG, UBN2, DRAXIN, MPPED2, LHCGR, FUT9, SKIDA1, SENP7,
ZNF273, TRDMT1, FOXP2, SECISBP2, ADCY10P1, DPY19L2P1, AC024560.3, STAG3, CROCCP3, AGO3, TET2, DRC8, FAM117B, RP11-295P9.13, SLCO5A1, ZNF620, GPR83, ZNF704, TAS2R4, ZNF292, BACH2, BMS1P1, GPR137C, CHRM5, E2F5,
GRIN3A, ZC3H8, FER, EPC1, ZNF445, LRIG2, RTKN2, ATF7IP, AVIL, RUFY2, TRIM71, NAA16, RNPC3, PHIP, HAUS3, PTPRZ1, CEP78, SREK1, RBM48, FLVCR1, RFX3, RPL32P3, ANKRD20A2P, CCDC88A, CNTLN,
WDR72, PLGLB1, ZNF280D, TTC23L, HEMK1, CEP43, DNAJC24, RP11-308D16.2, ZNF767P, DCAF16, C5, PGAP1, SSBP2, ANKRD36B, ZNF250, NSUN6, THAP6, RYR3, HECTD2, GTF2IRD2B, ZNF619, MASP2, SNX13, RP11-159H10.1, RSRP1,
HIBCH, TAFA2, QTMAN, TRIM13, ABI2, CCDC158, CARF, USP37, ZNF140, LGR4, MTERF1, CREB1, TRMT44, RP11-111M22.2, CPSF6, SRGAP3, XKR4, ILDR2, CSRNP3, TUBE1, SULT1C4, TRIM33, RPP14, ABHD18, ADGRL2,
GRIK2, FNTA, UQCRHL, ZNF117, TFDP2, KALRN, CHD7, MAPKAPK5, ATM, IFT81, SMIM8, ATP6AP1L, PHF20L1, EGFL8, MDM4, LHX9, CREB5, RP11-497H16.7, KLHL7, C12orf56, EIF2AP4, SPICE1, RORB, PLG, ZKSCAN7,
CTNNA3, VPS54, NR2C2, NEU3, MBD5, ZNF623, ZEB2, INTS4, ZMYM6, NDUFAF6, SLC25A40, MSS51, UBR5, BBIP1, ZBTB8A, NBPF1, SEPSECS, ZNF454, SORCS1, LDHAL6A, C8orf44, TMEM161B, TTLL7, PDE7A, ZBTB8B,
FRA10AC1, IRAK3, N4BP2, ABCB4, FAM184B, MYO16, TERF1, CCT6A3P, PCF11, ZBTB10, CCDC180, FBXO38, ZNF268, ALG9, NGLY1, THSD7A, MITD1, DET1, OTUD3, TVP23A, CYSLTR2, RP11-705C15.2, TPTE2P1, TDRD6, PCDHB13,
STARD9, RRN3P1, PRPF3, SFXN2, ZNF852, FAM227A, TIGD1, RP11-33B1.1, MAGI1, NHLRC3, CEP41, DMTF1, TECTA, GANC, LFNG, OSGEP, MOB3B, AK9, RGS17, TIA1, BHLHE22, AC005752.10, CSMD2, TBC1D7, ZNF785,
UBE3D, FAM76B, SRSF12, ERV3-1, ZNF195, UBXN7, P2RY1, MTBP, ZPBP2, GCNT2, NWD2, SLC10A7, SLC4A8, RP3-344J20.1, CEP135, SIMC1, MSANTD2, TRAPPC11, BMS1P4, EFCAB7, GMEB1, AGO1, TMTC2, MYB, ZNF662,
RASGEF1B, CLVS1, PURG, MTCYBP14, ADGRB3, LINS1, CLK4, HOOK3, WDR19, EBLN2, ZNF595, CNOT6L, CNTRL, RP11-124L9.2, ACVR2B, ZCCHC8, RAD54L2, GALNT8, SOX5, LCORL, KMT2A, DHX36, POU2F1, MED13L, MEIS1

Transcription factor: ZNF713 (zinc finger protein 713)
